glucose import across plasma membrane (GO:0098708)
Mus musculus, miEAA, GO Annotations indirect mature

microRNAs (3):
- mmu-miR-3470b
- mmu-miR-324-5p
- mmu-miR-3076-3p
